GO term: organelle membrane fusion
Species: Bos taurus
Database: Gene Ontology annotations
Description: The joining of two lipid bilayers to form a single organelle membrane.
Identifier: GO:0090174
Parent terms: is a organelle fusion; is a membrane fusion
Child terms with annotated genes: vesicle fusion (59); endoplasmic reticulum membrane fusion (2)
Aspect: biological process
Evidence codes: IEA electronic annotation

Genes annotated directly (1):
- STX3 (syntaxin 3): involved in, IEA

Further genes annotated to more specific terms (61):
ARL8B ATL1 ATL3 ATP13A2 CAV2 CHMP3 CLN3 CLTRN DYSF EEA1 EPG5 GOSR1 GOSR2 MYH10 NKD2 PIKFYVE PIP4K2A PIP4K2B RAB20 RAB2A RAB34 RAB39A RAB4B RAB7A RAB7B
RUBCNL RUFY1 RUFY4 SNAP25 SNAP29 SNAP47 SNCA STX11 STX17 STX19 STX1A STX1B STX4 STX5 STX7 STX8 STXBP2 TGFBRAP1 TLK1 TMEM175 USO1 VAMP1 VAMP2 VAMP3 VAMP4
VAMP7 VAMP8 VPS16 VPS33A VPS41 VPS4A VPS8 VTI1B YIPF5 YIPF7 YKT6
